Gene-disease associations from all sources, text mining included, DisGeNET
Organism: Homo sapiens
Each line gives the genes, then the name.

ERF -> Arnold-Chiari Malformation, Type III
ERF -> Arnold-Chiari Malformation, Type IV
CNTNAP2 -> Arnold-Chiari syndrome, type IV
DDC, MAOB, OMD, PTS, PLPBP -> Aromatic amino acid decarboxylase deficiency
SYCP3, CHPT1 -> Arrest of spermatogenesis
IL6, CXCL8, CRLF1 -> Arrested hydrocephalus
SMCHD1, SIX3 -> Arrhinia
DSG2, DSG2-AS1 -> Arrhythmogenic Right Ventricular Dysplasia, Familial, 10
DSC2, DSCAS -> Arrhythmogenic Right Ventricular Dysplasia, Familial, 11
JUP -> Arrhythmogenic Right Ventricular Dysplasia, Familial, 12
DSP -> Arrhythmogenic Right Ventricular Dysplasia, Familial, 8
PKP2, DSP, LMNA, PLN, CEP85L -> Arrhythmogenic Right Ventricular Dysplasia, Familial, 9
PARP1, APOE, BSG, NR1I2, NR1H4 -> Arterial Fatty Streak
CCR5, MMP9, RAPGEF3, PDCD4 -> Arterial Injury, CTCAE
YY1AP1 -> Arterial Occlusive Disease, Progressive, with Hypertension, Heart Defects, Bone Fragility, and Brachysyndactyly
COL4A1 -> Arterial Stiffness
ABCC6, NT5E -> Arterial calcification
ENPP1, ABCC6, NT5E -> Arterial calcification of infancy
DDR2, TNFRSF11B, REN -> Arterial fibrosis
JAK2, VEGFA -> Arterial insufficiency
BMPR2 -> Arterial intimal fibrosis
VEGFA -> Arterial ischemia
CAT -> Arterial leg ulcer
CRP, NOS3, PDE3A -> Arterial malformation
APOL1 -> Arteriolar nephrosclerosis
APOE -> Arteriosclerosis of aorta
LMNA, HTRA1, ZMPSTE24 -> Arteriosclerosis of small cerebral arteries
SDHAF1 -> Arteriosclerotic Dementia
NOTCH3 -> Arteriovascular degeneration
EPO, REN, TGFB1 -> Arteriovenous fistula stenosis
ACE, ITGA2B, TNF, VEGFA -> Arteriovenous fistula thrombosis
COL3A1, ENG -> Arteriovenous fistulas of celiac and mesenteric vessels
ACVRL1, ENG -> Arteriovenous malformation of liver
ACE, EPO, NOS3, PLXNA2 -> Arteritic anterior ischemic optic neuropathy
CYP1A1, PON1, PROC, HYOU1, PTX3 -> Arteritis
TLR3 -> Arterivirus Infections
ESR1, SLC6A4, TNF, PART1 -> Arthralgia of temporomandibular joint
GNPTAB -> Arthralgia/arthritis
HSPD1, HSPA14 -> Arthritis in animals
MBL2 -> Arthritis of hand
